GO term: holo-[acyl-carrier-protein] synthase activity
Species: Saccharomyces cerevisiae S288C
Database: Gene Ontology annotations
Description: Catalysis of the reaction: CoA + substrate-serine = adenosine 3',5'-bisphosphate + substrate-serine-4'-phosphopantetheine. The transfer of the 4'-phosphopantetheine (Ppant) co-factor from coenzyme A to the hydroxyl side chain of the serine residue of acyl- or peptidyl-carrier protein (ACP or PCP) to convert them from the apo to the holo form.
Identifier: GO:0008897
Synonyms: 4'-phosphopantetheinyltransferase activity; alpha-aminoadipate reductase phosphopantetheinyl transferase activity; phosphopantetheinyltransferase activity
Parent terms: is a phosphotransferase activity, for other substituted phosphate groups
Aspect: molecular function
Evidence codes: IBA biological aspect of ancestor; IDA direct assay; IEA electronic annotation; IMP mutant phenotype

Genes annotated directly (3):
- FAS2 (trifunctional fatty acid synthase subunit FAS2): enables, IMP PMID:10785388; IEA
- LYS5 (holo-): enables, IDA (has input LYS2) PMID:10320345; IEA; IBA
- PPT2 (holo-): enables, IDA PMID:9712852; IEA
